Organism: Rattus norvegicus
Source: Rat Genome Database disease ontology annotations
Further genes annotated only to more specific terms: 2339
Evidence codes: ISS sequence or structural similarity

Genes annotated directly (1):
- Fgfr3 (fibroblast growth factor receptor 3): ISS from MouseDO

Disease: autosomal dominant disease
An autosomal genetic disease that is characterized by the presence of one disease-associated mutation of a gene which is sufficient to cause the disease.
Identifier: DOID:0050736
Parent terms: is a autosomal genetic disease
Child terms with annotated genes: idiopathic pulmonary fibrosis (75); lacrimoauriculodentodigital syndrome 1 (3); Hailey-Hailey disease (1); multiple endocrine neoplasia type 2A (6); Andersen-Tawil syndrome (1); Frasier syndrome (1); pachyonychia congenita (2); campomelic dysplasia (1); Loeys-Dietz syndrome (12); Costello syndrome (8); Carney complex (2); monilethrix (3); maturity-onset diabetes of the young (118); Charcot-Marie-Tooth disease type 3 (5); congenital adrenal insufficiency (1); familial medullary thyroid carcinoma (4); Ullrich congenital muscular dystrophy (4); autosomal dominant nonsyndromic deafness (72); ADULT syndrome (1); acrokeratosis verruciformis (1); advanced sleep phase syndrome (9); hereditary systemic amyloidosis 2 (3); hereditary systemic amyloidosis 1 (2); Cowden syndrome 1 (5); Bart-Pumphrey syndrome (1); Beare-Stevenson cutis gyrata syndrome (1); Birk-Barel syndrome (2); Birt-Hogg-Dube syndrome (3); Blau syndrome (1); brachydactyly-syndactyly syndrome (1); branchiooculofacial syndrome (2); Brooke-Spiegler syndrome (1); polycystic liver disease (12); spastic ataxia 1 (1); paraganglioma (79); juvenile polyposis syndrome (6); proximal symphalangism (2); tarsal-carpal coalition syndrome (1); multiple cutaneous and mucosal venous malformations (2); multiple synostoses syndrome (4); familial encephalopathy with neuroserpin inclusion bodies (2); Muckle-Wells syndrome (2); Townes-Brocks syndrome (2); autosomal dominant hypophosphatemic rickets (1); Charcot-Marie-Tooth disease axonal type 2JJ (1); myofibrillar myopathy 13 with rimmed vacuoles (1); congenital disorder of glycosylation type IIw (1); developmental and epileptic encephalopathy 112 (1); developmental and epileptic encephalopathy 114 (1); developmental and epileptic encephalopathy 120 (1); retinitis pigmentosa 102 (1); retinitis pigmentosa 103 (1); retinitis pigmentosa 105 (1); retinitis pigmentosa 106 (1); popliteal pterygium syndrome (3); autosomal dominant tubulointerstitial kidney disease (11); Timothy syndrome (1); amyotrophic lateral sclerosis type 1 (62); autosomal dominant intellectual developmental disorder (167); Rapp-Hodgkin syndrome (1)
